# 6-phosphofructokinase activity

Organism: Candidozyma auris
Source: Gene Ontology annotations
Aspect: molecular function
Evidence codes: IEA electronic annotation

Catalysis of the reaction: ATP + D-fructose-6-phosphate = ADP + D-fructose 1,6-bisphosphate.

Genes annotated directly (2):
- CJI97_004371: enables, IEA
- CJI97_005012: enables, IEA

Identifier: GO:0003872
Synonyms: 6-phosphofructokinase reduction
Parent terms: is a phosphofructokinase activity
